type 2 fibroblast growth factor receptor binding
Homo sapiens, Gene Ontology annotations

Binding to a type 2 fibroblast growth factor receptor (FGFR2).

Identifier: GO:0005111
Synonyms: FGFR2 binding; heartless binding
Parent terms: is a fibroblast growth factor receptor binding
Aspect: molecular function
Evidence codes: IBA biological aspect of ancestor; IDA direct assay; IEA electronic annotation; IPI physical interaction

Genes annotated directly (5):
- FGF10 (fibroblast growth factor 10): enables, IPI with FGFR2 PMID:19224135; IBA
- FGF17 (fibroblast growth factor 17): enables, IDA PMID:16384934; IBA; IEA
- FGF18 (fibroblast growth factor 18): enables, IDA PMID:16384934; IBA; IEA
- FGF7 (fibroblast growth factor 7): enables, IBA
- FGF8 (fibroblast growth factor 8): enables, IDA PMID:16384934; IBA; IEA
